Organism: Macaca mulatta
Source: Gene Ontology annotations
Aspect: biological process
Evidence codes: IBA biological aspect of ancestor; IEA electronic annotation

Genes annotated directly (2):
- ADCK2 (aarF domain containing kinase 2): involved in, IEA
- PPTC7 (protein phosphatase targeting COQ7): involved in, IBA

GO term: regulation of ubiquinone biosynthetic process
Any process that modulates the frequency, rate or extent of ubiquinone biosynthesis. Ubiquinone biosynthesis consists of the chemical reactions and pathways resulting in the formation of ubiquinone, a lipid-soluble electron-transporting coenzyme.
Identifier: GO:0010795
Parent terms: is a regulation of ketone biosynthetic process
Regulates: regulates ubiquinone biosynthetic process
Child terms with annotated genes: positive regulation of ubiquinone biosynthetic process (1)
